APOC1
Homo sapiens, miEAA, NPInter mature

microRNAs (30):
- hsa-miR-590-3p
- hsa-miR-205-3p
- hsa-miR-506-3p
- hsa-miR-146a-3p
- hsa-miR-185-3p
- hsa-miR-20b-3p
- hsa-miR-1290
- hsa-miR-526b-3p
- hsa-miR-615-3p
- hsa-miR-593-3p
- hsa-miR-1914-3p
- hsa-miR-21-3p
- hsa-miR-135b-3p
- hsa-miR-3137
- hsa-miR-199b-3p
- hsa-miR-1205
- hsa-miR-203a-3p
- hsa-miR-1183
- hsa-miR-4292
- hsa-miR-744-3p
- hsa-miR-762
- hsa-miR-4312
- hsa-miR-3159
- hsa-miR-124-3p
- hsa-miR-2861
- hsa-miR-199a-3p
- hsa-miR-497-3p
- hsa-miR-370-3p
- hsa-miR-4302
- hsa-miR-331-3p
